Organism: Homo sapiens
Source: ChEA3 tissue library, fibroblast
Content: genes co-expressed with the factor in samples of this tissue

Co-expressed genes (300):
RPS6KA5, CA5A, FAM221A, FAM227A, IKZF3, KLRD1, ZNF713, ZNF556, ZNF383, ABHD1, ZNF445, ZNF506, TSLIG3C, C12orf76, IGSF6, MTO1, ZC3H12D, ACOT11, SPN, RP11-307A17.2, LRCH3, BORCS8, SPIRE2, CCDC122, SLC60A1,
C2orf81, CATSPERG, ZNF793, MPV17L, OPRD1, STMND1, PCDHA4, PRRG4, KCNB1, HAMP, ZNF8, CIITA, LINC02210, FBXL18, DMAC2L, CLEC7A, INTU, NMNAT1, RASGRP3, FCAR, ASB18, ATP1A4, METTL2B, C15orf40, BDH1,
RNFT2, CCDC125, IL12RB1, SH2D3A, ZNF891, CAPS, CFAP92, NIBAN3, ZNF587, PLEKHM1P1, SLC35E3, SPIB, MYLK3, CYSLTR1, C5AR2, MORN3, C4orf36, CNKSR3, ZNF169, TMEM192, KIF6, KCNG4, RP11-176H8.1, CTD-2521M24.4, ZNF562,
LRRD1, CHFR, TMEM145, MCF2L2, SCAND2P, TMEM266, SYTL1, ZNF382, CACNG8, TCF23, SLC29A4, INPP5B, NPFFR1, FCRL2, FAM74A4, TRIM73, LPO, RP11-586D19.1, HERC2P5, HELB, TMEM212, ZBTB8A, MRPS17P1, HERC2P8, PLPP2,
CCDC30, PTCHD1, RP11-551L14.4, VAV1, KYNU, PGM5P2, DNAAF1, SMIM5, KIR3DX1, ZNF674, NKAP, CD84, RHBDL2, ZNF844, AKAP5, NCMAP, ABHD18, MSANTD1, CHST12, POLR2J3, ZNF766, COL9A1, AC105339.1, ZNF785, DHODH,
DNAJB7, CHST6, LRRC57, PDE6A, GREB1, PSPN, TAF8, FRRS1L, C5AR1, ZBTB25, LAIR1, BSND, ARHGEF39, METTL21A, ADAMTSL3, HLA-DQA1, GOSR1, ZNF788P, SERPINA10, ORAI2, ZBTB8B, MIPOL1, AC110926.4, UBXN2A, RP11-44D5.1,
XPNPEP3, CRX, ZNF843, AC016712.1, MT-CYB, ZNF665, SPACA6, NOPCHAP1, SLC52A1, LHFPL5, MGAT4C, ZFP14, SFXN2, PDZD7, ATP10B, C2orf92, SEC14L6, LRTOMT, NOS1, GABPB2, SLFN12L, EPC1, ASTN2, PLEKHD1, MDM4,
REXO1L1P, ATP9B, ADGRD2, ORC6, AGO3, FAM228B, NEK5, ZNF829, ZNF26, L2HGDH, ZC3H11D, RPP14, EYS, INO80C, WDPCP, RP11-169L17.3, CYP3A5, LRIG2, AC005154.7, CCDC27, MTRFR, SLC28A2, CFLAR, SRGAP1, ZNF273,
MEFV, RIMS2, RP5-1000K24.2, HEMK1, FSIP2, FAM161A, PLIN5, RP11-153M7.3, DRC8, TNFRSF9, ASB3, RILPL1, ASRGL1, ATP6V0A2, EPB41L4A, BCAS4, ZNF519, FRK, STAP2, ZNF419, SACK1F, FTO, AC000095.12, AC111200.2, UVSSA,
ZNF789, MANSC1, WHAMM, CTC-281F24.3, PDE6B, ZSCAN5A, ONECUT3, CFAP69, CTCFL, PEX26, TMEM116, ZNF814, GEMIN6, RPAP2, NSRP1, ACACB, NOS2P3, ZNF765, KCNA7, A1BG, GNRHR2, AK7, GYG2P1, OPHN1, SCIMP,
ZNF431, KANK3, BNIP3P28, GK5, RP11-10O17.1, CATSPER2, SLC24A4, MAPT, AL354828.1, SH2D6, BRI3BP, PIGR, MAB21L3, C4BPB, KPNA5, RNF125, TIPE1, FBXL20, SLC25A45, ANKRD36BP2, SPTB, TMEM182, ZNF7, ZNF716, CFAP54,
MYO1F, FAM241A, PTGES3L, SCART1, SLC26A8, NLRC3, SYAP1, UNC80, MORC4, PKD1L2, ARL17B, CSMD3, AL023806.1, PLA2G7, RAD51D, HTN1, TRMT10B, SPINK9, CPAMD8, GSDMA, CNR2, REL, SLC11A1, YWHAQP5, TERB1

Transcription factor: HINFP (histone H4 transcription factor)
